2'-5'-oligoadenylate synthetase activity
Homo sapiens, Gene Ontology annotations

Catalysis of the reaction: ATP = pppA(2'p5'A)n oligomers. This reaction requires the binding of double-stranded RNA.

Identifier: GO:0001730
Synonyms: (2-5')oligo(A) synthetase activity; 2'-5' oligoadenylate synthetase activity; 2-5A synthetase activity; oligo-2',5'-adenylate synthetase activity
Parent terms: is a adenylyltransferase activity
Aspect: molecular function
Evidence codes: EXP inferred from experiment; IBA biological aspect of ancestor; IDA direct assay; IEA electronic annotation; IMP mutant phenotype

Genes annotated directly (3):
- OAS1 (2'-5'-oligoadenylate synthetase 1): enables, EXP PMID:10464285; IDA PMID:11682059; IDA PMID:12799444; EXP PMID:23319625; 11 more
- OAS3 (2'-5'-oligoadenylate synthetase 3): enables, IDA (part of defense response to virus) PMID:25275129; EXP PMID:25775560; IDA PMID:9880533; IEA; 1 more
- OAS2 (2'-5'-oligoadenylate synthetase 2): enables, IMP PMID:10464285; EXP PMID:11682059; IDA PMID:11682059; EXP PMID:11986302; 4 more

Shown not to apply (1):
- OASL (2'-5'-oligoadenylate synthetase like): enables, IDA PMID:9826176
